Organism: Danio rerio
Source: Gene Ontology annotations
Aspect: molecular function
Evidence codes: IBA biological aspect of ancestor; IEA electronic annotation

Genes annotated directly (1):
- renbp (renin binding protein): enables, IEA; IBA

GO term: N-acylglucosamine 2-epimerase activity
Catalysis of the reaction: N-acyl-D-glucosamine = N-acyl-D-mannosamine.
Identifier: GO:0050121
Parent terms: is a racemase and epimerase activity, acting on carbohydrates and derivatives
